regulation of AMPA receptor activity
Bos taurus, Gene Ontology annotations

Any process that modulates the frequency, rate or extent of AMPA selective glutamate receptor activity.

Identifier: GO:2000311
Synonyms: regulation of alpha-amino-3-hydroxy-5-methyl-4-isoxazole propionate selective glutamate receptor activity
Parent terms: is a regulation of transmembrane transporter activity; is a regulation of neurotransmitter receptor activity
Aspect: biological process
Evidence codes: ISS sequence or structural similarity

Genes annotated directly (1):
- CACNG3 (calcium voltage-gated channel auxiliary subunit gamma 3): involved in, ISS
